Organism: Mus musculus (genes given as human orthologs)
Source: Harmonizome dataset ENCODE Transcription Factor Binding Site Profiles
Set type: transcription factor binding site profile
Association: gene-transcription factor binding site profile associations by binding of transcription factor near transcription start site of gene in cell line
Measurement: transcription factor DNA-binding by ChIP-seq

Genes (2167):
MRPL48, BMAL1, MGST3, CAGE1, CCDC122, NPPA, LMLN, DEF8, NID2, NUPR2, RALY, KIF4A, GRIK4, PELI1, CKAP2, ADHFE1, KIF5B, PEX19, PRDX1, MARCHF8, MAP3K3, GOLPH3, ALG6, AAAS, ANKRD40,
HOXC12, RNF167, IER3IP1, ADK, DPAGT1, LUZP1, NRF1, PCCB, EXT1, MSL1, EYA3, ADTRP, MUSK, PCDH17, EXT2, FNDC3B, DUS3L, PPCDC, GFI1B, PTP4A1, LTA, H3-3A, PPP1R3E, PDXDC1, MYADML2,
COMT, DUSP13B, MYO3B, RDM1, RBM19, GFOD2, PRP4K, MRPL45, AMZ2, TIMCC, DSCR8, LRRC40, ANAPC5, ASCC3, KIF23, FIGNL1, PIN1, MCMBP, POLR2I, BACH1, NUP35, PBX1, CXCR4, COX6A1, ASH2L,
PARP2, MAP4K4, PRCC, PARK7, FHIT, DPPA4, MAPK6, MOB1A, PGM2L1, MIR146B, ADAMTS15, FBXO30, LARS1, ATF7IP, DHX9, DMRT3, LPL, PRELID2, DCPH1, PEG10, MIR17HG, ANXA7, EXOSC10, REPS2, DDX19B,
INSYN2B, POLL, ILF2, CDC6, DRC4, KCNK5, GPHN, ABCC3, LMTK2, ATP5F1B, CCNI, MSLN, RCAN2, MED11, GART, MITD1, FANCA, GDPGP1, GTF2F1, FICD, OMA1, CHTOP, NAA50, MARS1, LMF2,
NAT2, PRKRIP1, BLCAP, ARHGAP18, GLI2, MTMR7, POU2F1, ERLIN2, GLIPR1, NDUFA3, CHAT, NUP205, RAB28, CETN3, POLI, NTF4, MEG3, LRRC58, AHSA2P, DVL2, IL17RC, CCDC107, ASB13, METTL22, ANLN,
MCM2, COMMD7, PPP1R8, ETS2, HEY2, NAE1, RAD51, NUDT12, ADCY3, MRFAP1, CAD, FAM156A, CPEB2, ISCU, QSOX2, FMC1, PFDN5, MARCHF5, ATP7A, ADGRE5, EEF2K, GFRA2, MORC2, GABPB2, MCOLN3,
PLOD3, BCL11B, PLK3, LSMEM1, IPO11, GABPB1, SHLD2, ARHGAP12, GSKIP, MAPKBP1, MAGOHB, CLCN5, AP2A2, DLAT, MANEA, LRP1, COPG1, APLNR, ACBD4, PFAS, EIF3H, CENPO, ADAMTS2, PXT1, BCHE,
MAGED1, AFF4, FARS2, MIR370, HIKESHI, CASP8AP2, F3, COPS6, DNAJC11, DUSP16, BIRC6, CEP120, PSPH, IGFBP6, GON7, PABPN1, ERICH4, CDR2, EXD1, ADIPOR2, H2BC4, CAPN10, MLLT10, GRID2, PDCD5,
KANK3, NFE2L2, CDC42SE1, GZMM, GAD2, KDM4D, KLF9, ELAPOR1, CCNE1, CLK3, RAP1B, EFCAB9, RNFT1, LYSMD3, NETO1, CELF4, OPRL1, MADD, CCNK, MLLT11, NFIB, EXOSC4, AUTS2, AP3M1, NHLRC2,
CYGB, PFDN4, PRAMEF8, ATP6V1G1, RCBTB1, ELF1, PCYT1B, PPP2R2B, DLG1, GATA3, LTAP1, HOXB1, MYC, NADK2, BARHL1, RTRAF, HSD17B7, ATXN10, FYB2, BARD1, GARIN2, PCBP1, DCK, KDM3B, CHD3,
PCTP, CDKL3, KCNJ10, MYO9A, DYNLL1, PLEKHA4, MRPL18, PTPRG, GATC, DPH2, CAT, LRRC1, FBXW9, ABCG2, CDKN2A, PFN3, IQCE, EAPP, FOXO1, LAMTOR3, CYRIB, KIFC1, MRPL10, ARHGEF40, MARCHF7,
MON2, MID1, NIT2, GM2A, PARP1, RFT1, CISD2, CREBBP, MTTP, ASB16, POM121, CCDC160, PHIP, RDH10, NDUFS1, CTU1, DHCR7, IL18, COQ4, CNBD2, EIF4G1, NNT, ACSL4, CCDC17, CASC3,
ARHGEF15, PARP14, OMG, NGDN, RAB42, LIN28B, CYP51A1, TOGARAM2, ORC2, RBM26, PLEKHA3, MARCKS, HOXC5, GTF3A, CLK2, MED16, METTL3, RBM24, KIF11, ESRP1, CFAP43, CHD2, NANOG, GMCL1, CCNF,
DHRS3, PGD, AVL9, GSR, BRF1, CCDC112, HAUS5, GPR142, RGMB, C1orf54, PHB1, PRPF3, COPRS, POLR2H, KBTBD7, CROT, GRAMD1B, GGT5, DDX47, ATRNL1, IMMP2L, BOP1, MESD, FOSL2, GLG1,
DDX59, POLE3, LHPP, RASL11B, PDIA6, RIOK1, CHKA, CPNE1, RADIL, FGF12, MARCHF6, N4BP2L2, NFAT5, KLK8, HIPK1, MIR92A1, HROB, EIF4A3, HMBS, FAM222A, AQP8, NR3C1, HSD3B7, CENPT, RHBDF2,
PIK3CB, GPX7, ESYT2, KLHL31, PTCH2, ITGA6, RHBDD2, HMGB1, MPPED2, CCR4, COPS3, FRAT1, LACTB2, CCM2, BCL6, PIGC, HELZ, CBFB, CCN1, GNG2, EEF2, CNNM3, PCYOX1L, BIRC5, CLTB,
ARL6IP5, MTIF2, CDCP2, CSRNP1, POLR2J, MIR208B, PTPN9, APPL1, FBXW2, NLK, MIR302C, RMRP, DCLK2, HHEX, NBR1, PEPD, RAB5B, LYZL6, FEM1C, DPPA2, LAMP2, GINS1, CTNND1, CCDC174, NT5C2,
LARS2, PLXND1, MED17, CSPP1, MIR142, MIR34A, MRC2, NPLOC4, CSNK1G3, OR10AD1, MCM3, DENND1B, BDKRB1, MEMO1, RERE, GIPC2, C5orf22, POU4F2, PCBP2, LRRC2, PLPP6, HAPSTR1, GSTP1, DAPK1, PTTG1,
C18ORF21, CTNNA1, RBFOX2, ADGRG5, PRODH2, NOP2, NCCRP1, NOB1, CNOT6, CROCC, MAP2K7, MYO1C, NOP58, ACTB, ADGRL3, DCLRE1A, NUP98, MBTPS2, C9orf40, RAD9B, PGAP2, MNAT1, GBP3, AP4E1, RAB1A,
CSTF3, CLK1, NDUFA13, C19orf25, CENPK, CCDC22, MND1, IZUMO1, AANAT, NKTR, MIDN, RAB21, IZUMO4, HSD17B12, HUNK, PCDHGA8, CTBP2, ABCB6, POP1, CBR1, RFWD3, FKBP14, EGR4, LURAP1, RASD1,
PID1, EEF1B2, NEURL2, ATP6V1B2, CYB561D1, PRKAG1, PALM2AKAP2, KRCC1, FHL3, CFAP53, PSENEN, NABP2, AMIGO1, GPBAR1, MAPK4, NAV3, ATP2B1, GAS1, MYCL, CATSPERG, CRYZ, GNA13, HACD2, CDC42SE2, CEP95,
HOXA2, FSBP, DNAJC8, CLMN, GOLGA3, DHPS, NUDT5, CNOT11, DHX8, ATAD5, FAM76B, PLPBP, HSPB9, PDPN, COL11A1, METTL1, CHL1, MKKS, COPG2, ADORA2B, MELK, CDK11B, GOT1L1, CA12, RAB6A,
CAAP1, NEDD1, GPR19, AKAP8, MXI1, MIR302D, CASS4, A4GALT, C8orf34, CRB3, MCPH1, GNB2, CCDC148, MYCN, CNNM2, C12orf43, ATP1B2, ABRAXAS2, COMMD8, IKZF2, IFT80, PRMT8, FBXO36, FNTB, MIR18A,
PRR13, QNG1, PTPN3, EPDR1, JARID2, CEP164, CDK17, KRT222, CUX1, VEGFD, FAM13C, KRT86, PSMA1, KCND3, DOP1B, GPLD1, IVNS1ABP, KCNV2, PENK, SVBP, COX7A1, OSBPL8, PRICKLE1, POLR2F, KCNT2,
ACMSD, PRDM1, HOXB4, ATP6V1A, POLQ, NOL10, MIR212, GFPT2, MRPL24, ATXN2L, RIPK1, RIC8B, ECT2, MCM3AP, FAM184B, NOPCHAP1, HNRNPA1, HOXB9, IMP4, EIF3G, GLI1, ARPC3, DMTN, PDIA3, PALMD,
RBM38, APOO, AK4, RCOR1, PROSER1, ATP12A, ARL3, PLRG1, ETNK1, CPNE8, HAS2, DHX58, PPIL2, GSE1, PABPC4, ATXN3, NOLC1, DESI1, KIF13B, ATP6V1E1, DGKA, DOCK9, CIP2A, NECAP1, PSPN,
MMAA, GABARAPL1, GARIN5B, GALNT1, MLLT1, IER5L, FZD7, HELLS, PJA1, ATAD2, KLHDC2, LEPROTL1, DCP2, ILK, GFM1, CECR2, GTF2A2, ABCF3, PFKFB3, NKAIN4, DRC8, NPTN, RALGPS1, ANAPC11, HOXA11,
MTSS1, CIB1, IFNL3, PLAC8L1, MED15, HMG20B, CTIF, NADK, OSCAR, ARID2, MUTYH, JAK3, PLVAP, ELMO2, DUSP23, MTHFS, ACRBP, DOCK4, PRSS44P, OCSTAMP, NOL7, ADSS2, LRTOMT, LMCD1, RADX,
C1R, EIF3E, NPEPPS, H2AC6, DDX5, KCNQ1OT1, ERH, PEX11G, PELI3, KRT12, PODXL, MRPL9, HNRNPH1, HELZ2, RNF125, PLP2, MCM9, LAS1L, H4C4, FAM76A, IFT172, DDX20, CC2D2A, HSD11B1, FGF13,
PNLDC1, OTUD6A, POLE2, PMM2, POLR3A, CDX1, PLEKHM3, BCL3, MAP4K1, ERCC4, H2AJ, ACSBG2, LRP5, MISP, MXD3, LRRC3C, RFFL, REXO4, DOK5, POLRMT, LPIN2, HTRA4, PTRH2, NANOS1, POU4F3,
NFATC4, CCT8, MORN2, CPEB3, ARRB2, PSPC1, REXO2, LYRM4, COBLL1, RFX1, ITGB1, PYCARD, QKI, NEIL1, TLE5, CYP39A1, CFAP95, BTF3L4, ADAT1, PDK1, H2BC3, NR2F2, ALYREF, NCOA4, FOXC1,
NEK9, BTLA, DAGLB, PLPP1, FNIP1, DLEU2, PSME3, CARHSP1, ABI1, ATP5MC1, MORF4L2, PALS2, PHAF1, DZIP3, FAM53B, GGA2, ATP5MC3, ID3, PIK3C3, MAST1, DIPK2A, KPNA2, HPF1, MOB3A, DDX55,
CCT6A, NUP88, ING4, MAF, CEP57, CDH13, NDUFAB1, HSPA8, EIF5A, ANAPC1, DLEU7, PRPF4, NPTX2, NEK8, NHP2, PSMA2, GRB2, MRPL32, JAG1, RNF41, CNOT6L, MPZL3, ASXL2, GRN, C11orf91,
DPYSL2, MIR132, ADGRB1, CBX6, LRG1, PUS1, NUB1, RBM41, LASP1, PLSCR3, CREB3, CIAO2A, NFX1, DPEP3, CASZ1, ADAMTS7, ATG16L1, CRYM, MBNL2, CADPS, PHF8, OCEL1, CTSA, INTS13, DBP,
PDZD11, OR1M1, ABCC10, PCNX2, NSMCE3, COMTD1, DES, FES, ILF3, C9orf72, RIF1, KDM3A, CD79A, NOVA1, RALGAPA1, EFNA3, EPC1, EHBP1, KATNAL2, IL1R2, BICDL2, HAT1, IRF2BP1, METTL4, DIMT1,
IMMT, C2CD5, MOXD1, ABCC2, LOXL1, DNAJC13, CDH11, HNRNPK, ADGRL1, PSMA3, DHRS1, RNF141, GPC1, GCC1, C5orf15, CDC42EP4, MYDGF, DRG1, RFC2, KIF2C, RNF126, MAPK13, BTBD10, PURA, CNTN1,
ASB6, RNF10, HCCS, BCL2, ATP6V0B, FHL1, H3C8, CDC123, FASTKD1, ERCC6L2, LURAP1L, FNIP2, CBX1, NIFK, CCDC93, ABCE1, HOXA11-AS, KIF9, GTF2A1L, EXTL2, EIF4EBP1, GPR85, PHF12, SAMTOR, CHEK1,
MAD2L1BP, JAM2, VIRMA, LZTFL1, FBN1, RBPMS, BTNL10P, ACTR8, PCBD2, PPM1G, AP1M2, METTL8, CHRNB4, HNRNPU, GEN1, PDGFD, AEN, CKLF, HNRNPL, POLG2, JUND, CHADL, NAA16, PI16, PLPP3,
ARHGAP40, CASP8, NKAIN3, CEP15, MAD2L2, POU2F2, HADHA, GFI1, BLZF1, RBM12, ANKRD24, CLTC, MIR17, GOLM1, LRIG2, MIR129-2, ATAD3A, PTH2R, DEPDC5, FAM219B, PEX14, BCL2L1, APOC1, RAI14, FAM169A,
MRPL57, GLRA2, ATP10D, RAB5C, ARRDC5, EPHB6, H3C3, GMPR, CYP2W1, CHP1, GPR35, RHOBTB2, RNF2, MGME1, AUH, PIWIL4, EIF4EBP2, RALYL, C17orf75, GAS2, MSH6, CTSC, LOC102723545, ADAR, ESX1,
EXOSC8, NARF, MDK, COIL, GALR2, GJA1, CDYL2, MIR19A, PACSIN2, JHY, RHOBTB3, CCAR1, HHIP, HIC2, MYBPC2, DDX19A, EN1, CASKIN2, CES1, CDK12, GCLC, BCL7A, AP1M1, PYCR3, BTBD18,
ARRDC3, GARIN5A, L3MBTL2, PPM1K, BASP1, PSMD12, HACL1, JADE1, MIR136, HSP90AB1, DPY19L2, FMN1, ATG4B, PARL, CGNL1, HOMER1, DNAJC16, BBIP1, MIR670, KAT14, EIF3K, CACNA1A, PRPF38A, PKIG, FAM185A,
TMEM94, DHX57, GNMT, PICALM, LTB4R, DLGAP4, ECH1, PIGO, PLIN3, CDC26, FRRS1, NEXMIF, NUMA1, LRRIQ1, EFHC2, DNAJB6, CARS2, BCAS2, EHMT2, DOHH, OXSR1, BLTP1, PPWD1, BCAR1, MBD6,
MYO5B, KAT2B, CADM1, LTO1, ABTB3, PIGV, ESS2, LRCH2, MIR302A, CRNKL1, KLF14, MISO1, OPRD1, ECSIT, PSMA4, EPHA4, CYP27B1, PLEKHG2, IPMK, AIM2, PKD1L3, GINS4, NEK2, B3GNT7, JUN,
ARSG, KMT2C, UTP25, PLAC8, MYO10, LRRC75A, ABI3BP, HIRA, CARMIL1, NR2F6, FGFR1OP2, ARL2, ALOXE3, CRIM1, CCDC14, ADAM22, TMEM266, ORC1, CXXC4, DTWD2, GATA6, EEFSEC, EIF3D, PIF1, ACOT9,
PIPOX, EXTL1, CAMK2B, CLCN2, CISD3, ICAM5, COPS7B, AAMDC, ARID1B, HNRNPA0, DHX33, E2F1, COPS8, PRPF39, GATM, NFXL1, PCIF1, FZD10, NEGR1, NDFIP2, MRPS21, NPHP1, CACNA1F, FGF17, TSLIG3A,
ERBIN, GYPC, ARL2BP, ATP6AP1, NQO2, FAM174C, DPYSL3, PATL1, EMP1, LIAS, MAP3K12, CAMTA1, MCM6, IFT52, IFI35, OTX2-AS1, ERBB3, FLT1, RBM12B, AZI2, MLF2, CD164, GNPAT, MINDY3, FLNA,
LETM2, PSMB6, REST, BNC1, RALBP1, RNF5, KRTAP12-2, DENND5B, LSM10, KIAA0586, RALGAPA2, CELF5, ASB4, INTS8, PAX5, AAR2, NEFM, ATP8B3, MMADHC, PRSS42P, LUC7L2, AKIRIN2, PSMD13, CHFR, DRD1,
GADD45G, FOXH1, HSPA4, ACP3, EID1, GRAMD2B, ASCL4, PIGP, MIS18BP1, FRAT2, USF3, MRPL40, CAB39L, IFITM10, COL26A1, ERCC6L, CDH3, NPR1, EIF3C, MAP4K3, PLCG1, RNASEH2A, B3GNT5, NDUFS6, PNPLA8,
HMGN3, MPHOSPH8, ACTL6A, PARP6, FOXD3, CAPN12, DLK1, RNF146, FMNL3, KARS1, MYCBP, RGP1, MYADM, RBCK1, MRPS6, AHR, PCGF1, ASXL1, LPAR4, MIS18A, NAPA, ADAM9, AKR1D1, C7orf25, BKGD,
FAM111A, CRY1, CENPP, IL7, PLBD2, CD244, GTF2IRD1, CHST7, PCMT1, RTL8A, C1orf116, ASL, FOXR1, KLHL18, CFLAR, PIEZO1, OR4D11, MRPL52, HACD4, ANKRD54, FAM117A, OGT, PITPNC1, COL10A1, BDP1,
NIPAL3, CHN1, KCNK1, C1orf159, CYC1, NCK2, PHF20, OCIAD1, RNF13, CIDEA, EED, KLHL7, CAMP, IL17C, FIG4, INIP, SLF2, MINDY2, GEMIN2, CD300LD, CIMAP2, ITGA9, PLCD3, DOCK7, CNPY3,
PRPF38B, FRMD4B, PLEKHB1, IGSF9B, CEP72, MIR192, AGO2, MRPL14, ATRIP, DCTD, PPA1, GPC2, DNAJB14, KNTC1, HOXD8, PPP1R15A, FOXJ3, DCAKD, DPP10, JPT1, CMIP, NUDT10, CATSPER2, CDK5RAP3, LEO1,
MAPK14, GLRB, SINHCAF, PRRC2A, LRRC46, MIEN1, PRDM6, PGS1, CLIP1, CITED4, PIK3R6, KAT8, PTPRJ, METTL18, ATP5F1A, CIRBP, MRPL4, ADCY7, PPFIBP2, GJC1, KLF6, HS3ST3A1, NOTCH4, ANXA2, CFI,
FSAF1, REPS1, BOLA2, NEUROD2, MIR194-2, REV3L, KCNK6, CBX5, QARS, AP1G1, RBM14, FBXO47, FAM107B, LRRC49, MLEC, HELB, MMACHC, PLEKHA8, LOC102723903, MAN1B1, GPC6, MCCC1, CABYR, GJA4, NAGK,
COPS5, DNAJB9, LRATD1, CACNB4, KRABD3, FANCG, METTL17, EID2, NES, CMTR1, ATOH1, FMR1, CPSF6, NCOA7, PDGFRL, PGPEP1L, NF2, PMEL, MAEA, FERRY3, PIM1, TAFA2, MFAP3L, PCDHA12, CTNNA3,
COG4, HSF1, MAPK8IP3, CPT1C, MIGA2, NEDD4, FBXO27, MXRA8, NUDT1, LRIG1, MIR367, ARF6, EEF1E1, C22orf23, DPYSL5, DDX4, RBM47, KLF4, RGS16, MGA, GPRC5B, PTBP1, C2orf76, DPH3, BRCA1,
PLCL2, MOB1B, CCDC77, CDO1, CLTA, EPB41L4A, CDH12, ATP1A1, RBPMS2, FXN, EGLN2, KANSL1, LYNX1, C1GALT1, TMEM250, NAMPT, GAB2, IL17RD, CKS1B, CNBP, FXR2, HIF1A, DROSHA, NAA20, RIBC2,
HLA-DMB, PIGL, NIPA1, PFN2, RNF17, CXXC1, DPPA3, KIAA0319, B4GALT3, FAM241A, MIR302B, LRRK1, IL3RA, RHOU, PHF6, BLTP2, GRAMD1A, C3orf38, ADAMTS6, CENATAC, CDK2AP1, DSC2, PCMTD1, ING3, PCGF3,
ATG2B, BMP4, BLVRB, CTTNBP2, MMAB, NUDT7, AIFM1, AGBL5, MRPL17, BBS12, DACT2, RAB11A, LMO4, PKNOX1, NONO, NOTCH3, LY6G5B, IGF2BP3, AMBRA1, PRKAA1, ATL3, GLMN, CYTH4, CLPTM1, DDX27,
LRTM1, CWC15, NAA35, DNAJC3, EVA1B, PI4K2B, ADAMTS1, RNGTT, KGD4, TASOR, REX1BD, EDRF1, GRM4, GPX5, IRX3, NOP9, FNDC9, CDK6, FEN1, FIS1, IMPA2, LGR4, FKBP7, PCGF2, PAFAH1B2,
EXD2, ADAMTS8, MIR152, NUFIP2, HINT2, QRICH1, CASP7, AKAP11, DMTF1, ELL, ENPP6, GMFG, NAA10, STN1, GALNT3, HADHB, DHX38, FAM8A1, MTCL1, FNBP1L, MREG, HSPB1, MBNL3, ATRAID, N4BP2,
ARPP19, GPN3, MCF2, PRSS45P, OTUD4, FBXO5, RCC2, CDCA5, INO80D, RMND1, CALM2, PAPSS2, PSMD4, MORC4, PTDSS2, RNF181, AMMECR1, APOF, ALDOA, GTF2I, CITED1, CLASP1, DYNC1LI1, MIR20A, VPS26C,
PRPF31, LGI1, PRPF19, CIB2, RASSF3, GLUD1, MAGT1, DACT1, PLA2G5, HIP1, CLIC4, PEX11A, QTRT2, DNALI1, CABIN1, HASPIN, NAT10, PAN3, P4HA1, BRWD3, CDKAL1, BTD, ANTXR1, RHOT1, CLSPN,
GEMIN6, HPDL, ACAD11, CXCL12, ARSB, NSL1, CRELD1, ATCAY, CCDC32, HORMAD1, ATP9A, LACC1, GALT, REEP3, RAB11B, DDX56, KLHDC10, HBP1, AGA, GCC2, ALKBH4, RAD21, CSNK1A1, ENTPD1, ETV4,
FHDC1, ARF5, GDA, PGAM1, DSTN, CPE, RALGAPB, PHC1, RARS1, RAD51C, IGF1R, APOE, PMF1, PSMB3, RAB3GAP2, NFIL3, HERC4, COMMD10, CDC73, GADD45B, MNS1, PLEKHB2, NKRF, MIOS, NCAPH2,
GNG10, CHCHD6, NIBAN2, CASK, AFG1L, NVL, MTIF3, CDC25A, L2HGDH, VMA22, FN1, NICN1, APOM, ADRA1A, TOP6BL, HES1, CEP83, HIP1R, PANX2, HNRNPUL2, AGPAT3, GTF2A1, LYPLAL1, NOL8, IGSF1,
PRR12, CCDC191, SACK1C, LSM11, DBI, CAMK1G, PET117, AKT2, DNMT1, PPFIA3, CCDC146, JADE2, CFAP418, ACYP1, HTR3A, AKAP12, PCDHB18P, MIR199B, LGALS4, PUF60, ERAP1, ACAT1, CRADD, PLCXD2, RELL1,
KCNJ2, COPB1, ERAS, ETV1, RNF103, ANXA9, CRK, GBA2, NR0B2, MYF6, C12orf57, FHOD3, LRRC4C, CHN2, SLC61A1, EVX1, DCAF5, CTSB, AFTPH, FANCL, RAPGEF6, MSRB3, MUS81, HNRNPC, ALG5,
FAN1, MAP6D1, ACP6, BNIP3L, PRRT4, IL34, PTPMT1, ADO, CYB5R1, NIPSNAP2, PPP1R16A, CHST11, PGBD1, FGFR4, PPFIA1, PCDHB15, CEP250, DPPA5, CCDC34, NASP, MKLN1, CCDC138, RAD51AP1, BANF1, CDV3,
NBN, RMI1, RNF121, FAM169BP, NEU1, HEXIM2, PLEKHG3, MZF1, BAZ1B, FAM216A, PSMD7, MYH9, ATP6V0A1, GNL3, PPP2R3C, KLHL11, HNRNPUL1, FDPS, IARS1, EBF2, NIPBL, ELAVL2, CAPNS1, KCTD16, CHCHD1,
B3GNT2, CNDP2, KAT7, DNAAF9, C11orf65, KLF10, PUM1, PRSS8, PGM3, NADSYN1, CAMK2N1, RNF135, PDE6H, RCCD1, NAA25, CALM3, MRM2, FBXO42, CCN2, MORN3, DPCD, CREBL2, NAA11, CHSY1, MDC1,
ABHD16A, PPP2CB, CHRAC1, DMRT1, ABCG1, PRDM8, GTPBP4, NCOA1, METTL14, CSMD3, ITPR1, DPP8, GPR68, ADRA1D, CDCA3, EEF1AKMT3, HOXB8, DGKH, MATK, RACK1, ITPKB, EPN2, C9orf43, MIRLET7G, GRM3,
PRORP, SNU13, IL6ST, PRKAB2, BCL2L10, PTRHD1, ATG14, ARNT2, FOXK2, H2AC14, ATP5MC2, CNOT10, EDARADD, MOGAT1, RFX3, CLCF1, H2BC9, KCNMB4, RCC1, DMRTB1, FOS, MIF4GD, EPHB3, FOXN2, GLO1,
CNOT3, MAP6, NUBP2, GATAD2A, NCOR2, RB1, PLA2G1B, LRP2BP, IFNAR1, HDHD5, POPDC1, RANGAP1, ETV5, BRIP1, DMAC2L, IL2RG, PRKAR1A, RAPGEFL1, ACLY, DCAF17, KCNC3, PDCD11, PNKP, IGF2BP1, RAB22A,
NSUN5, EPHA6, MAD2L1, LDB1, DHODH, DDIT3, PROX1, EIF4E, PBRM1, TSLIG3C, MLXIP, IL1RAP, DDB2, CTC1, RNF182, HSPA13, KIT, RAP2A, GOT2, CCND2, NDOR1, DNTTIP2, DYRK1A, FUBP3, ADAM17,
GAREM2, ANAPC10, PGLYRP1, CD52, PPARD, GPR75, ATP5IF1, MED18, FMR1NB, MRPL30, DLL1, DBN1, PCNX4, PIK3R3, NDUFS4, OTX2, PPP2R5B, KDM5A, HLA-A, ARL5A, L3MBTL3, ANKRD42, OTUD1, ARHGAP19, OAS1,
NUP85, H2AZ1, MBD3, PATZ1, MTA2, LENG1, FRG1, AK3, MANBA, MDP1, EMC10, LKAAEAR1, CD2AP, DRC2, GDI2, ELK3, DNAJC6, LUC7L, ALKBH2, FRS2, NECTIN3, PHGDH, CFDP1, SPMIP3, ARID3C,
PFDN1, HIVEP3, ONECUT2, PTBP3, ELP3, BTAF1, CTSL, RFX7, MIR615, KAT2A, CHST5, ATG5, CCDC92, IL10RB, ELOVL4, FERMT2, PSMD14, FBLN1, FKBP1A, ERN1, CDKL5, CNPPD1, PCDHB16, RAD54L, FEM1B,
PNMA3, OR2Y1, RNF113A, HOXA3, AP1S2, NPR3, STEEP1, BPTF, BTF3, RLIM, PCDHGA1, GABARAPL2, RBM45, PSMC6, ATP6V0E2, INO80, RNF144B, CDKN1B, C1QBP, PKP4, PLEKHF2, RILPL2, ARV1, ACSL3, MARCKSL1,
NHLRC3, PDLIM1, MYH11, ACTMAP, PPP4R4, GSTT2, RETREG2, EIF1AD, EIF1, CHCHD4, MORF4L1, KIAA1755, BRAT1, FIRRM, PHF21A, LHX4, EIF5B, PLA2G6, IRAK2, NME7, GPR176, COPZ2, MRPS12, MACROH2A2, RIDA,
CHCHD2, HS6ST1, GPR146, FAM171A1, HOXB2, MTMR4, CCDC141, C6orf89, C17orf78, CCSER2, KXD1, COQ5, B3GALT6, ATXN1L, HLX, MOSPD3, EIF3L, RAB11FIP5, ATXN7L3, MORC3, ATP13A1, OXNAD1, PAX3, CSGALNACT2, CDC14B,
PRTG, PPP6R2, GLRX2, MAK16, MED14, LOC100132146, CXXC5, PRPSAP2, PPARGC1B, FCHSD2, DMXL1, NPM1, ARL15, KIFBP, ATXN2, HAPLN1, BAZ2B, ACER2, C18orf54, POP4, LOC102288414, HES7, MED6, INTS10, MRPL28,
PDCL, HSPH1, RBM8A, CIZ1, PFKL, FAM227B, PCDHGC5, PISD, PCYT2, DENND4C, CNN2, LONRF3, CNPY4, PRKCZ, CISD1, GGNBP2, DRC9, BCAR3, BBC3, AZIN2, POC1A, NUP133, PMAIP1, AARSD1, ARL1,
EIF4H, NAP1L1, CCDC116, GTF2H2, BAHCC1, FAM78A, HEATR5A, FLT3, EBF1, PSMD3, ATG2A, RAD51AP2, ADAMTS10, CCDC60, MBP, DEFB1, CDC20, CRISP2, TENT2, E2F2, CBX4, CARMIL3, KIAA0930, PRPSAP1, LIPE,
ERCC1, NXT2, CFAP276, MIR1199, ANGEL1, KCNU1, JPH3, KLF7, FUS, BLMH, H1-1, CRYL1, CEP97, KCNH1, FBXO15, OCRL, GRIN1

Gene set: ZNF384_ES-E14_mm9_1
